Organism: Homo sapiens
Source: Gene Ontology annotations
Aspect: biological process
Evidence codes: IDA direct assay; IEA electronic annotation

Genes annotated directly (1):
- TERT (telomerase reverse transcriptase): involved in, IDA PMID:9398860

Genes annotated directly: involved in, IEA (15):
A0AAQ5BHU3 ERVK-10 ERVK-11 ERVK-18 ERVK-19 ERVK-25 ERVK-6 ERVK-7 ERVK-8 ERVK-9 HERVK_113 O00370 POLQ TEP1 TERF2

Further genes annotated to more specific terms (23):
- RAD50 (RAD50 double strand break repair protein)
- PIF1 (PIF1 5'-to-3' DNA helicase)
- TERF1 (telomeric repeat binding factor 1)
- PTGES3 (prostaglandin E synthase 3)
- GAR1 (GAR1 ribonucleoprotein)
- Homo sapiens (human) Vertebrate telomerase RNA (ENSG00000277925.1)
- XRCC5 (X-ray repair cross complementing 5)
- POT1 (protection of telomeres 1)
- ACD (ACD shelterin complex subunit and telomerase recruitment factor)
- RFC1 (replication factor C subunit 1)
- HSP90AB1 (heat shock protein 90 alpha family class B member 1)
- HSP90AB3P (heat shock protein 90 alpha family class B member 3, pseudogene)
- WRAP53 (WD repeat containing antisense to TP53)
- RPA1 (replication protein A1)
- HSP90AA1 (heat shock protein 90 alpha family class A member 1)
- DKC1 (dyskerin pseudouridine synthase 1)
- TERF2IP (TERF2 interacting protein)
- MRE11 (MRE11 double strand break repair nuclease)
- PINX1 (PIN2 (TERF1) interacting telomerase inhibitor 1)
- NOP10 (NOP10 ribonucleoprotein)
- HMBOX1 (homeobox containing 1)
- CNOT12 (CCR4-NOT transcription complex subunit 12)
- NHP2 (NHP2 ribonucleoprotein)

GO term: RNA-templated DNA biosynthetic process
A DNA biosynthetic process that uses RNA as a template for RNA-dependent DNA polymerases (e.g. reverse transcriptase) that synthesize the new strand.
Identifier: GO:0006278
Synonyms: RNA-dependent DNA biosynthetic process
Parent terms: is a DNA biosynthetic process
Child terms with annotated genes: telomere maintenance via telomerase (24)
